Organism: Danio rerio
Source: Gene Ontology annotations
Aspect: biological process
Evidence codes: IEA electronic annotation; IGI genetic interaction; IMP mutant phenotype; ISS sequence or structural similarity

Genes annotated directly (31):
- bco1 (beta-carotene oxygenase 1): acts upstream of or within, IMP PMID:12668631
- smo (smoothened, frizzled class receptor): acts upstream of or within, IMP PMID:15281067
- zic4 (zic family member 4): acts upstream of or within, IMP PMID:18191121
- fgf3 (fibroblast growth factor 3): acts upstream of or within, IMP PMID:14745965
- pou5f3 (POU domain, class 5, transcription factor 3): acts upstream of or within, IMP PMID:11923201
- otx2a (orthodenticle homeobox 2a): acts upstream of or within, IGI with ZFIN:ZDB-GENO-980202-822, ZFIN:ZDB-MRPHLNO-060620-3, ZFIN:ZDB-MRPHLNO-060620-5 PMID:16611693
- fgf8a (fibroblast growth factor 8a): acts upstream of or within, IMP PMID:14745965; IMP PMID:15281067; IGI with ZFIN:ZDB-GENO-980202-822, ZFIN:ZDB-MRPHLNO-060620-3, ZFIN:ZDB-MRPHLNO-060620-5 PMID:16611693; IMP PMID:16611693
- hnf1ba (HNF1 homeobox Ba): acts upstream of or within, IMP PMID:11731484 | involved in, IMP PMID:18945197
- wnt8a (wingless-type MMTV integration site family, member 8a): acts upstream of or within, IGI with ZFIN:ZDB-MRPHLNO-041217-12, ZFIN:ZDB-MRPHLNO-041217-13, ZFIN:ZDB-MRPHLNO-050607-2 PMID:15797017; IMP PMID:15797017; IMP PMID:19341460
- cyp26a1 (cytochrome P450 family 26 subfamily A member 1): acts upstream of or within, IMP PMID:15680360; IGI with ZFIN:ZDB-GENO-070411-2, ZFIN:ZDB-MRPHLNO-070410-1, ZFIN:ZDB-MRPHLNO-070410-6 PMID:17164423
- acvr2aa (activin A receptor type 2Aa): acts upstream of or within, IMP PMID:15977175
- hoxb1b (homeobox B1b): acts upstream of or within, IMP PMID:11973267; IMP PMID:15044546; IMP PMID:24902847; IMP PMID:29496480
- ncor1 (nuclear receptor corepressor 1): acts upstream of or within, IMP PMID:19735730
- cdh2 (cadherin 2, type 1, N-cadherin (neuronal)): acts upstream of or within, IMP PMID:12091300; IMP PMID:15108318; IMP PMID:15126039; IMP PMID:9007241
- ptf1a (pancreas associated transcription factor 1a): involved in, ISS
- znf703 (zinc finger protein 703): acts upstream of or within, IGI with znf503 PMID:15042707 | involved in, IEA
- otx2b (orthodenticle homeobox 2b): acts upstream of or within, IGI with ZFIN:ZDB-GENO-980202-822, ZFIN:ZDB-MRPHLNO-060620-3, ZFIN:ZDB-MRPHLNO-060620-5 PMID:16611693
- tfap2a (transcription factor AP-2 alpha): acts upstream of or within, IMP PMID:14534139
- shha (sonic hedgehog signaling molecule a): acts upstream of or within, IMP PMID:15281067
- rnf152 (ring finger protein 152): acts upstream of or within, IMP PMID:29276941
- znfl1b (zinc finger-like gene 1b): acts upstream of or within, IMP PMID:30472261
- wnt1 (wingless-type MMTV integration site family, member 1): acts upstream of or within, IMP PMID:15659486
- tcf7l1b (transcription factor 7 like 1b): acts upstream of or within, IMP PMID:15659486
- rfng (RFNG O-fucosylpeptide 3-beta-N-acetylglucosaminyltransferase): acts upstream of or within, IMP PMID:15068793; IMP PMID:15659486
- znf503 (zinc finger protein 503): acts upstream of or within, IGI with znf703 PMID:15042707 | involved in, IEA
- cyp26b1 (cytochrome P450 family 26 subfamily B member 1): acts upstream of or within, IGI with ZFIN:ZDB-GENO-070411-2, ZFIN:ZDB-MRPHLNO-070410-1, ZFIN:ZDB-MRPHLNO-070410-6 PMID:17164423
- znfl1g (zinc finger-like gene 1g): acts upstream of or within, IMP PMID:30472261
- snx14 (sorting nexin 14): acts upstream of or within, IMP PMID:25848753
- prdm13 (PR domain containing 13): involved in, IMP PMID:35390279
- mib1 (MIB E3 ubiquitin protein ligase 1): acts upstream of or within, IMP PMID:19705151; IMP PMID:9007238; IMP PMID:9007241
- pax6b (paired box 6b): acts upstream of or within, IMP PMID:17010333

Further genes annotated to more specific terms (69):
arl13b, kcnh1a, clpb, srpk3, reln, foxl2b, epha4a, mafba, lhx1a, med29, phox2a, ascl1a, ascl1b, ptpro, clp1, bmi1a, bmi1b, atg4da, cep290, pard3ab, vangl2, sec24c, hgfa, agtpbp1, rbm7,
coq8b, mdga2a, znf536, chmp1a, ccdc32, gmds, rp1l1a, lmx1bb, hoxb1a, brf1b, atoh1c, srrm4, neurog1, rest, cep55l, rnf216, gas2l3, stub1, raraa, sec24d, ift54, tars2, atxn7, notch1b, sfpq,
prkci, med17, efnb2a, egr2b, pcare1, otud4, pals1a, gli1, cfdp1, prickle1b, kcnh1b, spry4, hdac1, fzd3a, ca8, fgfr1a, med12, roraa, sema3d

GO term: hindbrain development
The process whose specific outcome is the progression of the hindbrain over time, from its formation to the mature structure. The hindbrain is the posterior of the three primary divisions of the developing chordate brain, or the corresponding part of the adult brain (in vertebrates, includes the cerebellum, pons, and medulla oblongata and controls the autonomic functions and equilibrium).
Identifier: GO:0030902
Synonyms: rhombencephalon development
Parent terms: is a animal gross anatomical part developmental process; part of brain development
Child terms with annotated genes: cell differentiation in hindbrain (8); cell proliferation in hindbrain (3); cell migration in hindbrain (7); rhombomere development (17); medulla oblongata development (3); hindbrain morphogenesis (28); hindbrain maturation (1); fourth ventricle development (6); metencephalon development (53)
